Leukoplakia
Homo sapiens, Harmonizome dataset DisGeNET Gene-Disease Associations

Link: https://www.disgenet.org/browser/0/1/0/C1112530
Set type: disease
Association: gene-disease associations curated from genetic association studies
Measurement: genetic association by data aggregation from genome-wide association and other genetic association studies

Genes (194):
KRT10 ACD FGFR3 CDKN2B DNMT3B MTUS1 LTO1 KRT6A SLPI SIK1 GSTP1 NOTCH1 ATM HOXC13 DEFB4A HOXC9 WRAP53 PARN IL10 MT-CO2 SAT1 POLRMT PRC1 PDLIM7 SUB1
VIM TINF2 TP53 LCN2 CEACAM8 ALDH2 GSTK1 CD83 KRT4 ARHGAP24 MCC BRCA1 PDPN NXT1 CXCL12 CASP10 TGM3 BSG BCL2 VEGFA TP73 RTEL1 MAL IL37 SNAI1
NOD1 KRT16 GSTM1 NTRK2 NAT2 NHP2 PRKDC DNMT1 NRAS MRE11 CD47 NOP10 MRPL28 CREB1 BAG1 COX8A EZH2 KRT5 GAL USB1 KRT6B CCND1 TFAM MDM2 CDKN1C
KRT19 XRCC1 PROM1 CHEK2 BAX LGALS1 PTGS2 ABCB6 MSH2 ACKR3 PRDX1 KRT14 MMP9 NEUROD1 ECM1 NOS2 CYP1B1 ECT2 TLR4 NAT1 IL1B CKS1B LOC102724428 FHIT DEFB4B
CPOX CDKN1B CD68 CYP2E1 TGFB1 SOX2 CD163 OGG1 CTTN FGF2 POLG2 MET TCHP COL4A1 RPS6 GFAP SLCO6A1 CXCL11 TERT SLC12A9 MAP3K5 ERCC2 RRAS2 MMP2 GJB6
NFKBIA LYZ PABPN1 CDKN1A GSTM3 MMP13 EIF5A2 CASP1 NELL2 FASLG CYP1A1 SETBP1 RHBDF2 GJB2 WWOX UVRAG BDNF GPRC5A KRAS DERL3 LIG4 KRT17 HPGDS TUBB4B MGMT
ALDH1A1 MLH1 DLEC1 EGFR PIWIL2 CXCL8 TNF DUT IL17A SIRPA MEFV CASP7 RPE65 AXIN2 APOA1 FGF3 GSTM2 LAMC2 MAPKAP1 ERBB2 DNMT3A IL6 EGFLAM DKC1 FGFR2
CD274 FAS DES SMAD4 CIB2 MCL1 COX5A S100A4 TLR9 CTC1 CKAP4 RIPK2 CDKN2A GSTT1 KRT13 MFAP5 DEFB1 TP63 PAX5
